WNT11 (Homo sapiens): relations recorded in curated interaction databases

WNT11 interacts with C1orf54 (BioGRID) [PMID 33961781]; CANX (BioGRID) [PMID 35271311]; CCNDBP1 (IntAct/BioGRID) [PMID 32296183]; CYSRT1 (IntAct/BioGRID) [PMID 32296183]; EFTUD2 (BioGRID) [PMID 28515276]; FUCA2 (IntAct/BioGRID) [PMID 32296183]; KLRG2 (IntAct/BioGRID) [PMID 28514442, 33961781]; KRTAP1-1 (IntAct/BioGRID) [PMID 32296183]; KRTAP1-3 (IntAct/BioGRID) [PMID 32296183]; KRTAP1-5 (IntAct/BioGRID) [PMID 32296183]; KRTAP10-7 (IntAct/BioGRID) [PMID 25416956]; KRTAP10-8 (IntAct/BioGRID) [PMID 32296183]; KRTAP10-9 (IntAct/BioGRID) [PMID 25416956]; KRTAP12-3 (IntAct/BioGRID) [PMID 32296183]; KRTAP17-1 (IntAct/BioGRID) [PMID 32296183]; KRTAP5-7 (IntAct/BioGRID) [PMID 32296183]; KRTAP5-8 (IntAct/BioGRID) [PMID 32296183]; KRTAP5-9 (IntAct/BioGRID) [PMID 32296183]; KRTAP9-3 (IntAct/BioGRID) [PMID 32296183]; LDLRAD1 (BioGRID) [PMID 33961781]; MDFI (IntAct/BioGRID) [PMID 25416956, 30886144, 32296183]; MKRN2 (BioGRID) [PMID 32460013]; PDGFRA (BioGRID) [PMID 33961781]; PLA2G10 (IntAct/BioGRID) [PMID 28514442, 33961781]; RASSF10 (IntAct/BioGRID) [PMID 32296183].
WNT11 interacts with RIGI (BioGRID) [PMID 32513696]; TMED7 (BioGRID) [PMID 33961781]; WIF1 (IntAct) [PMID 19755491, 22986341]; WNT16 (IntAct/BioGRID) [PMID 28514442, 33961781].